# STAT3-22323479-MACROPHAGE-MOUSE

Organism: Mus musculus (genes given as human orthologs)
Source: Harmonizome dataset ChEA Transcription Factor Targets 2022
Set type: transcription factor
Association: target gene-transcription factor associations from low-throughput or high-throughput transcription factor functional studies
Measurement: association by data aggregation

Genes (32):
- AIG1 (androgen induced 1)
- BCL3 (BCL3 transcription coactivator)
- CCDC59 (coiled-coil domain containing 59)
- CCL14 (C-C motif chemokine ligand 14)
- CCNI (cyclin I)
- CEBPA (CCAAT enhancer binding protein alpha)
- CHD9 (chromodomain helicase DNA binding protein 9)
- CRIP1 (cysteine rich protein 1)
- CRY1 (cryptochrome circadian regulator 1)
- CSRP2 (cysteine and glycine rich protein 2)
- DIP2C (DIP2 acetate--CoA ligase C (putative))
- DSEL (dermatan sulfate epimerase like)
- DUSP18 (dual specificity phosphatase 18)
- EAPP (E2F associated phosphoprotein)
- EPS15 (epidermal growth factor receptor pathway substrate 15)
- MCM3 (minichromosome maintenance complex component 3)
- MRPS2 (mitochondrial ribosomal protein S2)
- NBAS (NBAS subunit of NRZ tethering complex)
- PDE4D (phosphodiesterase 4D)
- PIK3R1 (phosphoinositide-3-kinase regulatory subunit 1)
- PPP1R12A (protein phosphatase 1 regulatory subunit 12A)
- PPP1R3B (protein phosphatase 1 regulatory subunit 3B)
- PSMB6 (proteasome 20S subunit beta 6)
- RIN3 (Ras and Rab interactor 3)
- RPTOR (regulatory associated protein of MTOR complex 1)
- SCARB1 (scavenger receptor class B member 1)
- SEMA4C (semaphorin 4C)
- SH3BP4 (SH3 domain binding protein 4)
- SOCS3 (suppressor of cytokine signaling 3)
- STAT3 (signal transducer and activator of transcription 3)
- TUT1 (terminal uridylyl transferase 1, U6 snRNA-specific)
- USP32 (ubiquitin specific peptidase 32)

Study: PMID:22323479
